Organism: Sus scrofa
Source: Gene Ontology annotations
Aspect: biological process
Evidence codes: IBA biological aspect of ancestor; IEA electronic annotation

Genes annotated directly (5):
- ARRB2 (arrestin beta 2): involved in, IBA; IEA
- DRD3 (dopamine receptor D3): involved in, IEA
- ARRB1 (arrestin beta 1): involved in, IBA; IEA
- SAG (S-antigen visual arrestin): involved in, IBA
- ADM (adrenomedullin): involved in, IEA

GO term: G protein-coupled receptor internalization
The process that results in the uptake of a G protein-coupled receptor into an endocytic vesicle.
Identifier: GO:0002031
Synonyms: G-protein coupled receptor internalization
Parent terms: is a receptor internalization; part of desensitization of G protein-coupled receptor signaling pathway
